Organism: Mus musculus (genes given as human orthologs)
Source: Harmonizome dataset MPO Gene-Phenotype Associations
Set type: phenotype
Association: gene-phenotype associations from phenotyping studies of knockout mice
Measurement: association by various assays depending on phenotype

Genes (126):
- ABCA4 (ATP binding cassette subfamily A member 4)
- AGTPBP1 (ATP/GTP binding carboxypeptidase 1)
- AHI1 (Abelson helper integration site 1)
- AIPL1 (AIP like 1 HSP90 co-chaperone)
- ALCAM (activated leukocyte cell adhesion molecule)
- ARL3 (ARF like GTPase 3)
- ARL6 (ARF like GTPase 6)
- ASIC3 (acid sensing ion channel subunit 3)
- ATOH7 (atonal bHLH transcription factor 7)
- ATP1B2 (ATPase Na+/K+ transporting subunit beta 2)
- ATP8A2 (ATPase phospholipid transporting 8A2)
- ATXN7 (ataxin 7)
- BBS1 (Bardet-Biedl syndrome 1)
- BBS12 (Bardet-Biedl syndrome 12)
- BBS2 (Bardet-Biedl syndrome 2)
- BBS4 (Bardet-Biedl syndrome 4)
- BSN (bassoon presynaptic cytomatrix protein)
- C1QTNF5 (C1q and TNF related 5)
- CABP4 (calcium binding protein 4)
- CACNA1F (calcium voltage-gated channel subunit alpha1 F)
- CCDC66 (coiled-coil domain containing 66)
- CCL13 (C-C motif chemokine ligand 13)
- CCR2 (C-C motif chemokine receptor 2)
- CDKN1B (cyclin dependent kinase inhibitor 1B)
- CDKN2A (cyclin dependent kinase inhibitor 2A)
- CEP290 (centrosomal protein 290)
- CFH (complement factor H)
- CHM (CHM Rab escort protein)
- CLCN2 (chloride voltage-gated channel 2)
- CLCN3 (Cl-/H+ antiporter 3)
- CLCN7 (Cl-/H+ antiporter 7)
- CLN3 (CLN3 lysosomal/endosomal transmembrane protein, battenin)
- CLN8 (CLN8 transmembrane ER and ERGIC protein)
- CNGA3 (cyclic nucleotide gated channel subunit alpha 3)
- CNGB1 (cyclic nucleotide gated channel subunit beta 1)
- CNGB3 (cyclic nucleotide gated channel subunit beta 3)
- CRB1 (crumbs cell polarity complex component 1)
- CROCC (ciliary rootlet coiled-coil, rootletin)
- CRX (cone-rod homeobox)
- CTSD (cathepsin D)
- DNAJC5 (DnaJ heat shock protein family (Hsp40) member C5)
- EGFLAM (EGF like, fibronectin type III and laminin G domains)
- ELOVL4 (ELOVL fatty acid elongase 4)
- ERC2 (ELKS/RAB6-interacting/CAST family member 2)
- ERCC8 (ERCC excision repair 8, CSA ubiquitin ligase complex subunit)
- FOS (Fos proto-oncogene, AP-1 transcription factor subunit)
- FOXN4 (forkhead box N4)
- FSCN2 (fascin actin-bundling protein 2, retinal)
- GDF11 (growth differentiation factor 11)
- GJA10 (gap junction protein alpha 10)
- GNAT1 (G protein subunit alpha transducin 1)
- GNAT2 (G protein subunit alpha transducin 2)
- GNB3 (G protein subunit beta 3)
- GNGT1 (G protein subunit gamma transducin 1)
- GNPTAB (N-acetylglucosamine-1-phosphate transferase subunits alpha and beta)
- GRK1 (G protein-coupled receptor kinase 1)
- GUCA1A (guanylate cyclase activator 1A)
- GUCY2D (guanylate cyclase 2D, retinal)
- LAMB2 (laminin subunit beta 2)
- LCA5 (lebercilin LCA5)
- LDLR (low density lipoprotein receptor)
- LMO7 (LIM domain 7)
- LPCAT1 (lysophosphatidylcholine acyltransferase 1)
- LRAT (lecithin retinol acyltransferase)
- LRP5 (LDL receptor related protein 5)
- MAN2B1 (mannosidase alpha class 2B member 1)
- MERTK (MER proto-oncogene, tyrosine kinase)
- MFRP (membrane frizzled-related protein)
- MFSD8 (major facilitator superfamily domain containing 8)
- MITF (melanocyte inducing transcription factor)
- MPP4 (MAGUK p55 scaffold protein 4)
- MYO7A (myosin VIIA)
- NAGLU (N-acetyl-alpha-glucosaminidase)
- NDP (norrin cystine knot growth factor NDP)
- NEUROD1 (neuronal differentiation 1)
- NGFR (nerve growth factor receptor)
- NPHP4 (nephrocystin 4)
- NR2E1 (nuclear receptor subfamily 2 group E member 1)
- NR2E3 (nuclear receptor subfamily 2 group E member 3)
- NRL (neural retina leucine zipper)
- NTRK2 (neurotrophic receptor tyrosine kinase 2)
- NXNL1 (nucleoredoxin like 1)
- NXNL2 (nucleoredoxin like 2)
- OAT (ornithine aminotransferase)
- OPN1SW (opsin 1, short wave sensitive)
- OTX2 (orthodenticle homeobox 2)
- PANK2 (pantothenate kinase 2)
- PDE6A (phosphodiesterase 6A)
- PDE6B (phosphodiesterase 6B)
- PDE6C (phosphodiesterase 6C)
- PDE6G (phosphodiesterase 6G)
- PEX1 (peroxisomal biogenesis factor 1)
- PFDN5 (prefoldin subunit 5)
- PROM1 (prominin 1)
- PRPH2 (peripherin 2)
- RBP1 (retinol binding protein 1)
- RBP3 (retinol binding protein 3)
- RD3 (RD3 regulator of GUCY2D)
- RDH12 (retinol dehydrogenase 12)
- RDH13 (retinol dehydrogenase 13)
- RHO (rhodopsin)
- RLBP1 (retinaldehyde binding protein 1)
- ROM1 (retinal outer segment membrane protein 1)
- RP1 (RP1 axonemal microtubule associated)
- RP1L1 (RP1 like 1)
- RPE65 (retinoid isomerohydrolase RPE65)
- RPGR (retinitis pigmentosa GTPase regulator)
- RPGRIP1 (RPGR interacting protein 1)
- RS1 (retinoschisin 1)
- SAG (S-antigen visual arrestin)
- SAXO6 (stabilizer of axonemal microtubules 6)
- SEMA4A (semaphorin 4A)
- SIRT1 (sirtuin 1)
- SLC4A7 (solute carrier family 4 member 7)
- SLC6A6 (solute carrier family 6 member 6)
- STRA6 (signaling receptor and transporter of retinol STRA6)
- THRB (thyroid hormone receptor beta)
- TLR4 (toll like receptor 4)
- TTC8 (tetratricopeptide repeat domain 8)
- TUB (TUB bipartite transcription factor)
- TULP1 (TUB like protein 1)
- TYR (tyrosinase)
- UCHL3 (ubiquitin C-terminal hydrolase L3)
- USH2A (usherin)
- VLDLR (very low density lipoprotein receptor)
- WHRN (whirlin)

Set: abnormal retinal photoreceptor morphology
any structural anomaly of a cell specialized to detect and transduce light, including rods and cones of the retina (Mammalian Phenotype Ontology, MP_0001004)
Link: http://www.informatics.jax.org/searches/Phat.cgi?id=MP:0001004
